Organism: Sus scrofa
Source: Gene Ontology annotations
Aspect: biological process
Evidence codes: IEA electronic annotation; ISS sequence or structural similarity

Genes annotated directly (2):
- NTN1 (netrin 1): involved in, ISS
- WAS (WASP actin nucleation promoting factor): involved in, IEA

GO term: Cdc42 protein signal transduction
An intracellular signaling cassette in which a small monomeric GTPase of the Cdc42 subfamily relays a signal.
Identifier: GO:0032488
Parent terms: is a Rho protein signal transduction
